Cotinine
Homo sapiens, Harmonizome dataset CTD Gene-Chemical Interactions

An N-alkylpyrrolidine that consists of N-methylpyrrolidinone bearing a pyridin-3-yl substituent at position C-5 (the 5S-enantiomer). It is an alkaloid commonly found in Nicotiana tabacum. (Chemical Entities of Biological Interest Ontology, CHEBI_68641)

Link: http://ctdbase.org/detail.go?type=chem&acc=D003367
Set type: chemical
Association: gene-chemical associations by manual literature curation
Measurement: association by literature curation

Genes (17):
AHRR AKT1 CASP3 CASP7 CHRNA7 CNTNAP2 CYP1A1 CYP1A2 CYP2A6 CYP2B6 GFI1 HLA-DPB2 MYO1G RUNX1 TTC7B UGT1A4 UGT1A9
